GO term: 3 iron, 4 sulfur cluster binding
Species: Drosophila melanogaster
Database: Gene Ontology annotations
Description: Binding to a 3 iron, 4 sulfur (3Fe-4S) cluster; this cluster consists of three iron atoms, with the inorganic sulfur atoms found between the irons and acting as bridging ligands. It is essentially a 4Fe-4S cluster with one iron missing.
Identifier: GO:0051538
Synonyms: 3 Fe 4 S cluster binding; 3 iron, 4 sulphur cluster binding; 3Fe-4S cluster binding; iron-sulfur cluster 3Fe-4S binding; iron-sulphur cluster 3Fe-4S binding; triiron tetrasulfide cluster binding
Parent terms: is a iron-sulfur cluster binding
Aspect: molecular function
Evidence codes: ISS sequence or structural similarity

Genes annotated directly (1):
- SdhB (Succinate dehydrogenase, subunit B (iron-sulfur)): enables, ISS
